# DNA-templated transcriptional preinitiation complex assembly (GO:0070897)

Organism: Danio rerio
Source: FishEnrichr library GO Biological Process 2018
Set type: genes annotated to a Gene Ontology biological process

Genes (11):
gtf2a2, med6, taf11, taf12, taf6, taf6l, taf7, tbp, tbpl1, tbpl2, zgc:162472
